Organism: Homo sapiens
Source: CellMarker 2.0
Tissue: Intestine
Condition: Colorectal Cancer

Marker genes (3):
- FOXP3 (forkhead box P3): experiment (PMID 35192548)
- IL17A (interleukin 17A): reported as IL17; experiment (PMID 35192548)
- RORC (RAR related orphan receptor C): experiment (PMID 35192548)

Cell type: T helper 17(Th17) cell, Intestine, Colorectal Cancer
Cell Ontology: CL:0000899
Papers: Multiplexed single-cell analysis reveals prognostic and nonprognostic T cell types in human colorectal cancer. JCI insight 2022 (PMID 35192548)
